Gene list: RTN2
Species: Homo sapiens
Database: Harmonizome dataset Pathway Commons Protein-Protein Interactions
Description: reticulon 2. This gene belongs to the family of reticulon encoding genes. Reticulons are necessary for proper generation of tubular endoplasmic reticulum and likely play a role in intracellular vesicular transport. Alternatively spliced transcript variants encoding different isoforms have been identified. Mutations at this locus have been associated with autosomal dominant spastic paraplegia-12. [provided by RefSeq, Apr 2012] (NCBI Entrez Gene Database, 6253)
Link: http://www.ncbi.nlm.nih.gov/gene/6253
Set type: interacting protein
Association: protein-protein associations from low-throughput or high-throughput protein-protein interaction data
Measurement: association by data aggregation

Genes (5):
- RTN4 (reticulon 4)
- FANCG (FA complementation group G)
- RTN1 (reticulon 1)
- BACE1 (beta-secretase 1)
- RTN3 (reticulon 3)
